GNE myopathy
Homo sapiens, DISEASES (Jensen lab), knowledge channel; confidence from 1 to 5

A myopathy that is characterized by progressive skeletal muscle atrophy, distal muscle weakness and bilateral foot drop caused by weakness of the anterior tibialis muscles with onset in early adulthood, and that has material basis in mutations in the GNE gene which encodes the rate-limiting enzyme of sialic acid biosynthesis.

Identifier: DOID:0080718
Synonyms: distal myopathy, Nonaka type; DMRV; IBM2; inclusion body myopathy 2; inclusion body myopathy 2, autosomal recessive; inclusion body myopathy, autosomal recessive
Parent terms: is a autosomal recessive disease; is a distal myopathy; is a inclusion body myositis

Genes annotated directly (1):
- GNE (glucosamine (UDP-N-acetyl)-2-epimerase/N-acetylmannosamine kinase): confidence 5, MedlinePlus
